Phenotype: resistance to chemicals: decreased (oligomycin)
Species: Candida albicans SC5314
Database: Candida Genome Database phenotype annotations
Parent terms: is a resistance to chemicals: decreased

Genes whose perturbation gives this phenotype (1):
- HOG1 (mitogen-activated protein kinase): null, homozygous diploid, classical genetics PMID:19202089
